Organism: Homo sapiens
Source: Enrichr library Jensen COMPARTMENTS
Set type: proteins located in a subcellular compartment
Resource: http://compartments.jensenlab.org/

Genes (64):
BCAP29, BCAP31, C3W5P5, CCND1, CD19, CD1C, CD22, CD38, CD4, CD40, CD40LG, CD5, CD69, CD72, CD74, CD79A, CD79B, CD8A, CD9, CFP, CR1, CR2, CXCL9, DUSP5, EGR1,
ENTPD1, FCER2, FCGR2A, FCGR2B, GBA1, GCLC, HCCS, HM13, IGLL5, IL10, IL13, IL2, IL27RA, IL4, IL5, IL6, ITGAE, ITGAL, MERTK, MME, MTDH, NUB1, OAT, PHYH, PREB,
PTPRC, SDC1, SELL, SETBP1, SIGLEC12, SLC3A2, SPAG9, SPN, SPPL2A, TFRC, TLR9, TNFRSF13C, TNFSF13B, TRIM37

Gene list: IgD B cell receptor complex
